GO term: fatty acid derivative metabolic process
Species: Homo sapiens
Database: Gene Ontology annotations
Description: The chemical reactions and pathways involving fatty acid derivative.
Identifier: GO:1901568
Synonyms: fatty acid derivative metabolism
Parent terms: is a lipid metabolic process
Child terms with annotated genes: wax metabolic process (4); fatty-acyl-CoA metabolic process (45); leukotriene B4 metabolic process (5); fatty acid primary amide metabolic process (1); fatty acid derivative catabolic process (21); fatty acid derivative biosynthetic process (54); leukotriene A4 metabolic process (2); fatty alcohol metabolic process (2); lipoxin A4 metabolic process (5); lipoxin B4 metabolic process (2)
Aspect: biological process
Evidence codes: IEA electronic annotation

Genes annotated directly (1):
- FAR1 (fatty acyl-CoA reductase 1): involved in, IEA

Further genes annotated to more specific terms (83):
- AACS (acetoacetyl-CoA synthetase)
- ABHD16A (abhydrolase domain containing 16A, phospholipase)
- ACACA (acetyl-CoA carboxylase alpha)
- ACAT1 (acetyl-CoA acetyltransferase 1)
- ACOT7 (acyl-CoA thioesterase 7)
- ACSBG1 (acyl-CoA synthetase bubblegum family member 1)
- ACSBG2 (acyl-CoA synthetase bubblegum family member 2)
- ACSF3 (acyl-CoA synthetase family member 3)
- ACSL1 (acyl-CoA synthetase long chain family member 1)
- ACSL3 (acyl-CoA synthetase long chain family member 3)
- ACSL4 (acyl-CoA synthetase long chain family member 4)
- ACSL5 (acyl-CoA synthetase long chain family member 5)
- ACSL6 (acyl-CoA synthetase long chain family member 6)
- ACSM2A (acyl-CoA synthetase medium chain family member 2A)
- ACSS3 (acyl-CoA synthetase short chain family member 3)
- ADHFE1 (alcohol dehydrogenase iron containing 1)
- ALDH3A2 (aldehyde dehydrogenase 3 family member A2)
- ALOX12 (arachidonate 12-lipoxygenase, 12S type)
- ALOX15 (arachidonate 15-lipoxygenase)
- ALOX15B (arachidonate 15-lipoxygenase type B)
- ALOX5 (arachidonate 5-lipoxygenase)
- AWAT1 (acyl-CoA wax alcohol acyltransferase 1)
- AWAT2 (acyl-CoA wax alcohol acyltransferase 2)
- BCKDHA (branched chain keto acid dehydrogenase E1 subunit alpha)
- BCKDHB (branched chain keto acid dehydrogenase E1 subunit beta)
- CBR4 (carbonyl reductase 4)
- CYP4A11 (cytochrome P450 family 4 subfamily A member 11)
- CYP4F12 (cytochrome P450 family 4 subfamily F member 12)
- CYP4F2 (cytochrome P450 family 4 subfamily F member 2)
- CYP4F3 (cytochrome P450 family 4 subfamily F member 3)
- DBT (dihydrolipoamide branched chain transacylase E2)
- DGAT1 (diacylglycerol O-acyltransferase 1)
- DGAT2 (diacylglycerol O-acyltransferase 2)
- DLD (dihydrolipoamide dehydrogenase)
- DPEP1 (dipeptidase 1)
- DPEP2 (dipeptidase 2)
- DPEP3 (dipeptidase 3)
- ELOVL1 (ELOVL fatty acid elongase 1)
- ELOVL2 (ELOVL fatty acid elongase 2)
- ELOVL3 (ELOVL fatty acid elongase 3)
- ELOVL4 (ELOVL fatty acid elongase 4)
- ELOVL5 (ELOVL fatty acid elongase 5)
- ELOVL6 (ELOVL fatty acid elongase 6)
- ELOVL7 (ELOVL fatty acid elongase 7)
- FAR2 (fatty acyl-CoA reductase 2)
- FASN (fatty acid synthase)
- FITM2 (fat storage inducing transmembrane protein 2)
- GCDH (glutaryl-CoA dehydrogenase)
- GGT1 (gamma-glutamyltransferase 1)
- GGT2P (gamma-glutamyltransferase 2, pseudogene)
- GGT3P (gamma-glutamyltransferase 3 pseudogene)
- GGT5 (gamma-glutamyltransferase 5)
- GGT6 (gamma-glutamyltransferase 6)
- GGT7 (gamma-glutamyltransferase 7)
- GGTA1 (glycoprotein alpha-galactosyltransferase 1 (inactive))
- GGTLC1 (gamma-glutamyltransferase light chain 1)
- GGTLC2 (gamma-glutamyltransferase light chain 2)
- GGTLC3 (gamma-glutamyltransferase light chain family member 3)
- GLYATL2 (glycine-N-acyltransferase like 2)
- HACD1 (3-hydroxyacyl-CoA dehydratase 1)
- HACD2 (3-hydroxyacyl-CoA dehydratase 2)
- HMGCL (3-hydroxy-3-methylglutaryl-CoA lyase)
- HMGCLL1 (3-hydroxy-3-methylglutaryl-CoA lyase like 1)
- HMGCS2 (3-hydroxy-3-methylglutaryl-CoA synthase 2)
- HPGD (15-hydroxyprostaglandin dehydrogenase)
- HSD17B12 (hydroxysteroid 17-beta dehydrogenase 12)
- HSD17B4 (hydroxysteroid 17-beta dehydrogenase 4)
- HTD2 (hydroxyacyl-thioester dehydratase type 2)
- LYPLA2 (lysophospholipase 2)
- MMUT (methylmalonyl-CoA mutase)
- NUDT19 (nudix hydrolase 19)
- NUDT7 (nudix hydrolase 7)
- NUDT8 (nudix hydrolase 8)
- OXCT1 (3-oxoacid CoA-transferase 1)
- OXCT2 (3-oxoacid CoA-transferase 2)
- PAM (peptidylglycine alpha-amidating monooxygenase)
- PECR (peroxisomal trans-2-enoyl-CoA reductase)
- PPT1 (palmitoyl-protein thioesterase 1)
- PPT2 (palmitoyl-protein thioesterase 2)
- PTGR1 (prostaglandin reductase 1)
- SLC27A2 (solute carrier family 27 member 2)
- TECR (trans-2,3-enoyl-CoA reductase)
- THEM5 (thioesterase superfamily member 5)
